Organism: Caenorhabditis elegans
Source: Gene Ontology annotations
Aspect: biological process
Evidence codes: IDA direct assay

Genes annotated directly (2):
- nlp-31 (QWGYGGY-amide): involved in, IDA PMID:27672387
- Y43C5A.3 (FIP (Fungus-Induced Protein) Related): involved in, IDA PMID:27672387

GO term: killing of cells of another organism
Any process in an organism that results in the killing of cells of another organism, including in some cases the death of the other organism. Killing here refers to the induction of death in one cell by another cell, not cell-autonomous death due to internal or other environmental conditions.
Identifier: GO:0031640
Synonyms: killing of cells of other organism
Parent terms: is a cell killing; is a disruption of cell in another organism
